Organism: Homo sapiens
Source: Alliance of Genome Resources disease annotations
Evidence codes: IAGP association of genotype and phenotype; IEA electronic annotation

Associated genes (1):
- TTN (titin): implicated, IAGP | implicated via orthology, IEA based on Ttn (Mmu)

Disease: autosomal recessive limb-girdle muscular dystrophy type 2J
An autosomal recessive limb-girdle muscular dystrophy that has material basis in homozygous mutation in the titin gene (TTN).
Identifier: DOID:0110283
Synonyms: LGMD2J; LGMDR10; muscular dystrophy, limb-girdle, autosomal recessive 10; muscular dystrophy, limb-girdle, type 2J
Parent terms: is a autosomal recessive limb-girdle muscular dystrophy
